Gene list: ion channel activity (GO:0005216)
Species: Drosophila melanogaster
Database: FlyEnrichr library GO Molecular Function 2018
Set type: genes annotated to a Gene Ontology molecular function

Genes (82):
Ir60d, trp, Ir52c, Ir7d, Tmc, Ir94g, Porin2, Ir87a, Ir68b, Pkd2, Ir94a, Ir56c, Ir67b, Ir75c, Ir94h, Ir64a, Ir41a, Ir60b, Ir25a, nompC, Ir60a, Ir94f, Ir94c, Ir94d, Ir75b,
Ir75d, Ir60e, Piezo, Ir52a, pyx, trpl, Ir85a, Ir93a, Trpgamma, para, na, Ir47a, Ir94b, Ir20a, Ir75a, Ir54a, Ir94e, Ir48b, Ir7f, wtrw, Ir11a, Ca-alpha1T, unc80, Ir56d, bib,
pain, Ir7b, Ir76a, Ir68a, iav, Ir56b, Grd, Ir7a, Pzl, Ir7g, Ir10a, Ir51b, Ir67a, Ir40a, Trpml, Ir21a, Ir76b, Ir7c, Ir62a, Ir52b, Ir56a, NaCP60E, Ir52d, TrpA1, Ir31a,
Ir100a, Ir7e, SerT, Ir48c, subdued, Ir67c, Ir8a
